Organism: Homo sapiens
Source: Enrichr library HuBMAP ASCTplusB augmented 2022
Set type: marker genes of a cell type
Resource: https://hubmapconsortium.github.io/ccf-asct-reporter/

Genes (102):
CD36, LUM, ELN, IGHG2, LILRA2, COL15A1, LDB2, OLFML1, WFDC1, CCL13, CPXM2, FGD5, SIGLEC1, KCNMB1, RNASE1, FCGR3B, VSIG4, SAG, ISLR, MYCT1, SIGLEC7, SIGLEC8, C2, TMEM176B, IGHG4,
IGKV1D-39, SLC14A1, DACT3, MS4A4A, KCNJ5, FCGR3A, RFTN2, DPT, ROBO4, C5AR2, EDNRB, GSDMA, GPR83, MMRN1, TPSAB1, C7, ECSCR, MEFV, ARHGEF15, CDH11, CYYR1, CAVIN2, TPSB2, CFI, GALNT15,
NOS1, C1QB, HDC, FXYD6, CTSG, TMEM119, XKR4, INMT, MS4A7, SPARCL1, LILRB5, EMCN, C1QC, PRRX1, CNRIP1, ZNF521, TIE1, ADORA3, IGHV3-74, KIT, IGLV3-21, ABCA8, CPA3, MS4A2, GGT5,
TMEM130, IGSF6, SCIMP, ANKRD45, ACVRL1, ACKR1, FOLR2, TMEM176A, IGLV1-44, DCN, PLVAP, SCRG1, IRAG1, SERPING1, PODN, HBB, SCN3B, SLC24A4, FPR3, PCDHB1, SLAMF8, MFAP4, CALCRL, SLIT3, MAS1,
CD93, APOC1

Gene list: Mast cell - Lymph Node
